ZNF581 (zinc finger protein 581)
Homo sapiens, TFLink, small- and large-scale evidence

Targets (288):
ABCB8, ABHD10, ABI1, ACAD10, ACAD9, AGPAT1, AGR2, AIDA, ANAPC7, ANKRD26, AP3B1, ARFIP2, ARID3B, ASB3, ATF4, ATG5, ATM, ATOSB, ATP10D, ATP6V1D, ATXN2, BAG6, BCAS2, BCDIN3D, BLZF1,
BRAP, BRF2, BROX, C11orf71, C19orf53, C22orf46P, C2CD5, CAGE1, CASC3, CCDC159, CCT2, CCT4, CDC26, CDIN1, CDK4, CDKN1B, CENPM, CFAP61, CFAP68, CHTOP, CLASP1, CLCN3, COMMD1, COPS5, COQ8B,
CRNKL1, CSNK1G1, CSPP1, CXXC1, CYB561A3, CYC1, CZIB, DCAF7, DCAKD, DCP1B, DDX39B, DDX41, DHX40, DNAAF10, DNAI7, DSE, EBAG9, EEF1B2, EIF1, EIF2S1, EIF3E, ENY2, ERLEC1, ESRP1, ESRP2,
ETFBKMT, ETFRF1, EVA1C, EXOC8, FAM133B, FAN1, FBXL12, FDXACB1, FEM1A, FGFR1OP2, FOXP2, FRS3, FZD1, GANC, GCHFR, GCNT3, GDAP2, GGCX, GON7, GOSR1, GPR39, GPSM3, GSTK1, GSTO2, H2BC15,
H4C1, HARS1, HARS2, HBS1L, HMGB1, HNRNPH3, HSD17B4, HSDL2, HSPA5, HSPA8, ID2, IDH1, IFNAR1, INTS13, INTS14, IQANK1, IRF2BP1, KAZALD1, KBTBD2, KRT18, KRT8, LARP7, LDAH, LIAT1, LIPT1,
LRR1, LRRCC1, MAP3K14, MCMBP, MEN1, MEPCE, METRNL, MIEF2, MPHOSPH10, MTF2, MTRFR, MYCBPAP, MYG1, NAA25, NAA30, NABP2, NBEAL1, NDUFA3, NDUFS1, NDUFV3, NFX1, NFYA, NKIRAS1, NME7, NMT1,
NOL6, NOL7, NPAT, NUDCD1, NUSAP1, OARD1, OGA, OIP5, ORC2, ORMDL2, OSCAR, PAXBP1, PCBP2, PCDH1, PCNP, PCSK9, PHLDA1, PIK3C2B, PIK3R3, PIKFYVE, PLEKHJ1, PNISR, PNO1, POC1B, POC1B-GALNT4,
POLR2I, POU2F1, POU6F1, PRDX5, PRPF4, PSMD14, PSMD9, PTMA, QTRT1, RAB3D, RAD51, RAP2B, RBAK, RBAK-RBAKDN, RBBP8, RBM12B, RBM22, RBM34, RBM7, RECQL5, RIOK1, RIT1, RNF139, RNF41, RPL15,
RPL27A, RPL31, RPL39L, RPL4, RPL5, RPRD2, RPS12, RPS29, RPS6KB1, RPUSD4, RSBN1L, RSU1, SAMD4A, SAP18, SAP30BP, SAR1B, SARM1, SARNP, SCAF11, SDE2, SEC16B, SEC23IP, SEC31A, SF3A2, SF3B4,
SINHCAF, SIRAL1, SKP1, SLC24A1, SLC25A39, SLC35C1, SLC52A3, SMARCA4, SNRPE, SOCS2, SPNS1, SPRTN, SQSTM1, SRSF10, SS18, STAM2, STAT6, STK40, SUPT4H1, TBCB, TDP1, THUMPD1, TIMM10B, TM4SF4, TMBIM4,
TMCC3, TMEM138, TMEM14A, TMEM18, TMEM205, TMEM62, TMEM87A, TOB1, TOMM6, TRIM26, TRMO, TRMT13, TSGA10, TSPYL1, TTC32, TUBD1, UBAP2, UBE2I, UBQLN1, UBR7, ULBP3, ULK4, USP53, VAMP8, VANGL1,
WDR12, WDR4, WDR59, WDR89, ZBTB37, ZBTB41, ZCCHC4, ZCWPW1, ZDHHC17, ZGRF1, ZMPSTE24, ZNF584, ZWILCH
